GO term: histone deacetylase complex
Species: Canis lupus familiaris
Database: Gene Ontology annotations
Description: A protein complex that possesses histone deacetylase activity.
Identifier: GO:0000118
Synonyms: HDAC complex
Parent terms: is a nuclear protein-containing complex; is a catalytic complex; part of nucleoplasm
Child terms with annotated genes: Swr1 complex (11); NuRD complex (13); Set3 complex (2); Rpd3L-Expanded complex (2); Sin3-type complex (15)
Aspect: cellular component
Evidence codes: IBA biological aspect of ancestor; IEA electronic annotation

Genes annotated directly: part of, IBA; IEA (10):
HDAC3 MIDEAS PHF21A RCOR1 RCOR3 SAP30 SAP30L TBL1XR1 TRERF1 ZNF541

Genes annotated directly: part of, IEA (23):
- NCOR1 (nuclear receptor corepressor 1)
- SATB2 (SATB homeobox 2)
- HDAC7 (histone deacetylase 7)
- JMJD1C (jumonji domain containing 1C)
- RERE (arginine-glutamic acid dipeptide repeats)
- RCOR2 (REST corepressor 2)
- HDAC11 (histone deacetylase 11)
- MBD2 (methyl-CpG binding domain protein 2)
- HDAC6 (histone deacetylase 6)
- CBX5 (chromobox 5)
- KDM3B (lysine demethylase 3B)
- MTA2 (metastasis associated 1 family member 2)
- HDAC1 (histone deacetylase 1)
- ZNF217 (zinc finger protein 217)
- KDM3A (lysine demethylase 3A)
- HDAC2 (histone deacetylase 2)
- HR (HR lysine demethylase and nuclear receptor corepressor)
- HDAC10 (histone deacetylase 10)
- SIN3A (SIN3 transcription regulator family member A)
- DNTTIP1 (deoxynucleotidyltransferase terminal interacting protein 1)
- TBL1X (transducin beta like 1 X-linked)
- SIN3B (SIN3 transcription regulator family member B)
- RBBP4 (RB binding protein 4, chromatin remodeling factor)

Genes annotated directly: part of, IBA (4):
HDAC4, HDAC8, MBD1, MBD3L1

Further genes annotated to more specific terms (33):
- A0A8I3MEN3
- A0A8I3N5Y5
- A0A8I3N8N7
- A0A8I3PDI6
- A0A8I3Q0G1
- ACTR6 (actin related protein 6)
- BRD8 (bromodomain containing 8)
- BRMS1 (BRMS1 transcriptional repressor and anoikis regulator)
- BRMS1L (BRMS1 like transcriptional repressor)
- CDK2AP1 (cyclin dependent kinase 2 associated protein 1)
- CFDP1 (craniofacial development protein 1)
- CHD3 (chromodomain helicase DNA binding protein 3)
- CHD4 (chromodomain helicase DNA binding protein 4)
- CHD5 (chromodomain helicase DNA binding protein 5)
- DMAP1 (DNA methyltransferase 1 associated protein 1)
- EP400 (E1A binding protein p400)
- GATAD2A (GATA zinc finger domain containing 2A)
- GATAD2B (GATA zinc finger domain containing 2B)
- ING1 (inhibitor of growth family member 1)
- ING2 (inhibitor of growth family member 2)
- ING3 (inhibitor of growth family member 3)
- KMT2E (lysine methyltransferase 2E (inactive))
- MBD3 (methyl-CpG binding domain protein 3)
- MTA1 (metastasis associated 1)
- PHF12 (PHD finger protein 12)
- RUVBL1 (RuvB like AAA ATPase 1)
- RUVBL2 (RuvB like AAA ATPase 2)
- SAP130 (Sin3A associated protein 130)
- SETD5 (SET domain containing 5)
- SINHCAF (SIN3-HDAC complex associated factor)
- SRCAP (Snf2 related CREBBP activator protein)
- VPS72 (vacuolar protein sorting 72 homolog)
- ZNHIT1 (zinc finger HIT-type containing 1)
